# Graftvs Host Disease

Organism: Homo sapiens
Source: miEAA, MNDR precursor

microRNAs (141):
hsa-let-7a-1 hsa-let-7a-2 hsa-let-7a-3 hsa-let-7f-1 hsa-let-7f-2 hsa-mir-1-1 hsa-mir-1-2 hsa-mir-101-1 hsa-mir-101-2 hsa-mir-103a-1 hsa-mir-103a-2 hsa-mir-103b-1 hsa-mir-103b-2 hsa-mir-105-1 hsa-mir-105-2 hsa-mir-1184-1 hsa-mir-1233-1 hsa-mir-1233-2 hsa-mir-124-1 hsa-mir-124-2 hsa-mir-124-3 hsa-mir-125b-1 hsa-mir-125b-2 hsa-mir-128-1 hsa-mir-128-2
hsa-mir-1285-1 hsa-mir-1285-2 hsa-mir-129-1 hsa-mir-129-2 hsa-mir-1302-1 hsa-mir-1302-2 hsa-mir-1302-3 hsa-mir-1302-4 hsa-mir-1302-5 hsa-mir-1302-6 hsa-mir-1302-7 hsa-mir-1302-8 hsa-mir-133a-1 hsa-mir-133a-2 hsa-mir-135a-1 hsa-mir-135a-2 hsa-mir-138-1 hsa-mir-138-2 hsa-mir-151a hsa-mir-153-1 hsa-mir-153-2 hsa-mir-16-1 hsa-mir-16-2 hsa-mir-181a-1 hsa-mir-181a-2
hsa-mir-181b-1 hsa-mir-181b-2 hsa-mir-194-1 hsa-mir-194-2 hsa-mir-196a-1 hsa-mir-196a-2 hsa-mir-1972-1 hsa-mir-199a-1 hsa-mir-199a-2 hsa-mir-19b-1 hsa-mir-19b-2 hsa-mir-203a hsa-mir-218-1 hsa-mir-218-2 hsa-mir-24-1 hsa-mir-24-2 hsa-mir-26a-1 hsa-mir-26a-2 hsa-mir-29b-1 hsa-mir-29b-2 hsa-mir-30c-1 hsa-mir-30c-2 hsa-mir-3130-1 hsa-mir-3130-2 hsa-mir-3179-1
hsa-mir-3179-2 hsa-mir-3179-3 hsa-mir-320b-1 hsa-mir-320b-2 hsa-mir-320c-1 hsa-mir-320c-2 hsa-mir-320d-1 hsa-mir-320d-2 hsa-mir-329-1 hsa-mir-329-2 hsa-mir-371a hsa-mir-376a-1 hsa-mir-376a-2 hsa-mir-378d-1 hsa-mir-378d-2 hsa-mir-450a-1 hsa-mir-450a-2 hsa-mir-451a hsa-mir-486-1 hsa-mir-509-1 hsa-mir-509-2 hsa-mir-509-3 hsa-mir-512-1 hsa-mir-512-2 hsa-mir-513a-1
hsa-mir-513a-2 hsa-mir-514a-1 hsa-mir-514a-2 hsa-mir-514a-3 hsa-mir-515-1 hsa-mir-515-2 hsa-mir-516a-1 hsa-mir-516a-2 hsa-mir-516b-1 hsa-mir-516b-2 hsa-mir-518a-1 hsa-mir-518a-2 hsa-mir-519a-1 hsa-mir-519a-2 hsa-mir-521-1 hsa-mir-521-2 hsa-mir-526a-1 hsa-mir-526a-2 hsa-mir-548a-1 hsa-mir-548a-2 hsa-mir-548a-3 hsa-mir-548d-1 hsa-mir-548d-2 hsa-mir-550a-1 hsa-mir-550a-2
hsa-mir-550a-3 hsa-mir-550b-1 hsa-mir-550b-2 hsa-mir-663a hsa-mir-664a hsa-mir-7-1 hsa-mir-7-2 hsa-mir-7-3 hsa-mir-9-1 hsa-mir-9-2 hsa-mir-9-3 hsa-mir-92a-1 hsa-mir-92a-2 hsa-mir-941-1 hsa-mir-941-3 hsa-mir-941-4
